# AST 487

Organism: Homo sapiens
Source: DSigDB
Evidence: kinase inhibitor profiling, Roche panel

Targets (5):
- KDR (kinase insert domain receptor): Ki 2.51189 nM
- MAPK14 (mitogen-activated protein kinase 14): Ki 10.0 nM
- CDK8 (cyclin dependent kinase 8): Ki 3.16228 nM
- PDGFRB (platelet derived growth factor receptor beta): Ki 7.94328 nM
- RET (ret proto-oncogene): Ki 6.30957 nM
